adrenomedullin receptor activity
Homo sapiens, Gene Ontology annotations

Combining with adrenomedullin to initiate a change in cell activity.

Identifier: GO:0001605
Parent terms: is a calcitonin family receptor activity
Aspect: molecular function
Evidence codes: IBA biological aspect of ancestor; IDA direct assay; IPI physical interaction

Genes annotated directly (3):
- RAMP2 (receptor activity modifying protein 2): enables, IPI with CALCRL PMID:20074556; IPI with CALCRL PMID:22102369; IPI with CALCRL PMID:9620797
- RAMP3 (receptor activity modifying protein 3): enables, IPI with CALCRL PMID:10882736
- CALCRL (calcitonin receptor like receptor): enables, IPI with RAMP3 PMID:10882736; IPI with RAMP2 PMID:20074556; IPI with RAMP2 PMID:22102369; IDA (part of adenylate cyclase-activating G protein-coupled receptor signaling pathway; part of adrenomedullin receptor signaling pathway; has input GNAS) PMID:32296767; 2 more

Complexes and other annotated entities (1):
- Adrenomedullin receptor AM1 complex: enables, IDA PMID:22102369
